Gene set: ANO1-AS1
Species: Homo sapiens
Database: Enrichr library lncHUB lncRNA Co-Expression
Set type: genes whose expression correlates most with the named gene across public RNA-seq samples
Resource: https://amp.pharm.mssm.edu/lnchub/

Genes (100):
ADGRF4, AHNAK2, ANO1, BICD2, BMAL2, BNC1, BUB1B-PAK6, CCND1, CDH3, CELSR1, CERS3, CLCA2, CNOT12, COL17A1, CSNK1A1, CTTN, CYP27C1, DAAM1, DENND2C, DHCR7, DNAH17, DSC3, DSG3, DSP, DUSP7,
FADD, FAT2, FHIP1A, FRMD6, FSCN1, FZD6, GJB2, GJB3, GJB5, GJB6, GPR68, HES2, HR, IFFO2, IGHMBP2, INHBA, IRF6, ITGA6, ITGB4, JAG1, JUP, KCNK6, KDM2A, KRT14, KRT5,
KRT6A, KRT6B, KTN1, LAD1, LAMA3, LAMB3, LAMC2, LTB4R2, LTO1, MAPK6, MEAK7, MICALL1, MYH9, MYO1B, MYOF, N4BP1, NIPAL4, P2RY2, PERP, PGLYRP3, PKP1, PKP3, PLEC, PPFIA1, PPP1R13L,
PROM2, PRRG4, PTGFRN, RCOR1, RHOD, RNASE10, SACK1A, SACK1B, SACK1G, SACK1H, SAMD9, SERPINB5, SHANK2, SOWAHC, SULF2, TENM2, THBD, TMTC3, TNK1, TNS4, TP63, TPBG, UBA6, ULBP2, ZDHHC5
